microRNA set: peptide hormone secretion
Species: Homo sapiens
Database: miEAA, miRPathDB GO Biological process mature

microRNAs (13):
- hsa-miR-125a-5p
- hsa-miR-145-5p
- hsa-miR-146a-5p
- hsa-miR-187-3p
- hsa-miR-200a-3p
- hsa-miR-203a-3p
- hsa-miR-22-3p
- hsa-miR-29a-3p
- hsa-miR-29b-3p
- hsa-miR-33a-5p
- hsa-miR-4799-5p
- hsa-miR-494-3p
- hsa-miR-576-5p
